positive regulation of proteasomal protein catabolic process
Xenopus laevis, Gene Ontology annotations

Any process that activates or increases the frequency, rate or extent of proteasomal protein catabolic process.

Identifier: GO:1901800
Synonyms: activation of proteasome-mediated protein catabolic process; activation of proteasome-mediated protein catabolism; positive regulation of proteasome-mediated protein catabolic process; positive regulation of proteasome-mediated protein catabolism; up regulation of proteasomal protein catabolic process; up regulation of proteasome-mediated protein catabolic process
Parent terms: is a positive regulation of protein catabolic process; is a regulation of proteasomal protein catabolic process
Regulates: positively regulates proteasomal protein catabolic process
Child terms with annotated genes: positive regulation of proteasomal ubiquitin-dependent protein catabolic process (1); positive regulation of ERAD pathway (3)
Aspect: biological process
Evidence codes: IEA electronic annotation; IMP mutant phenotype; ISS sequence or structural similarity

Genes annotated directly (5):
- fbxw7.L (F-box and WD repeat domain containing 7 L homeolog): acts upstream of or within, IEA
- fbxw7.S (F-box and WD repeat domain containing 7 S homeolog): acts upstream of or within, IEA
- fmr1.L (fragile X messenger ribonucleoprotein 1 L homeolog): acts upstream of or within, ISS
- fmr1.S (fragile X messenger ribonucleoprotein 1 S homeolog): acts upstream of or within, ISS
- prmt5.S (protein arginine methyltransferase 5 S homeolog): acts upstream of or within, IMP PMID:15583029

Further genes annotated to more specific terms (4):
- rnft1.L (ring finger protein, transmembrane 1 L homeolog)
- rnft2.L (ring finger protein, transmembrane 2 L homeolog)
- klhl40.S (kelch like family member 40 S homeolog)
- rnft2.S (ring finger protein, transmembrane 2 S homeolog)
